Organism: Homo sapiens
Source: miEAA, miRTarBase mature

microRNAs (20):
- hsa-miR-1207-5p
- hsa-miR-26b-5p
- hsa-miR-6808-5p
- hsa-miR-6516-5p
- hsa-miR-1-3p
- hsa-miR-4763-3p
- hsa-miR-7161-3p
- hsa-miR-1827
- hsa-miR-215-5p
- hsa-miR-6893-5p
- hsa-miR-6823-5p
- hsa-miR-4316
- hsa-miR-192-5p
- hsa-miR-940
- hsa-miR-3156-5p
- hsa-miR-296-3p
- hsa-miR-6499-3p
- hsa-miR-484
- hsa-miR-6807-5p
- hsa-miR-455-3p

microRNA set: SMC4
